Organism: Homo sapiens
Source: miEAA, miRTarBase mature

microRNAs (58):
- hsa-miR-6847-5p
- hsa-miR-4257
- hsa-miR-1197
- hsa-miR-3614-5p
- hsa-miR-891a-3p
- hsa-miR-30c-1-3p
- hsa-miR-24-3p
- hsa-miR-6513-5p
- hsa-miR-6884-5p
- hsa-miR-887-5p
- hsa-miR-93-5p
- hsa-miR-3689b-3p
- hsa-miR-30b-3p
- hsa-miR-3689c
- hsa-miR-3670
- hsa-miR-6819-3p
- hsa-miR-3929
- hsa-miR-4268
- hsa-miR-4784
- hsa-miR-6780a-5p
- hsa-miR-564
- hsa-miR-3913-5p
- hsa-miR-6799-5p
- hsa-miR-4524a-3p
- hsa-miR-99b-3p
- hsa-miR-6788-5p
- hsa-miR-1287-3p
- hsa-miR-1273h-5p
- hsa-miR-3122
- hsa-miR-6883-5p
- hsa-miR-6785-5p
- hsa-miR-3689a-3p
- hsa-miR-383-3p
- hsa-miR-766-5p
- hsa-miR-423-3p
- hsa-miR-142-3p
- hsa-miR-4728-5p
- hsa-miR-485-5p
- hsa-miR-6877-3p
- hsa-miR-30c-2-3p
- hsa-miR-3161
- hsa-miR-6500-3p
- hsa-miR-6796-3p
- hsa-miR-324-5p
- hsa-miR-7106-5p
- hsa-miR-99a-3p
- hsa-miR-4478
- hsa-miR-4284
- hsa-miR-149-3p
- hsa-miR-1296-5p
- hsa-miR-6779-5p
- hsa-miR-6134
- hsa-miR-7977
- hsa-miR-599
- hsa-miR-3150b-3p
- hsa-miR-3185
- hsa-miR-1251-5p
- hsa-miR-450a-1-3p

microRNA set: WIZ
